Organism: Rattus norvegicus
Source: Gene Ontology annotations
Aspect: molecular function
Evidence codes: IBA biological aspect of ancestor; IEA electronic annotation; ISO sequence orthology; ISS sequence or structural similarity

Genes annotated directly (2):
- Apex1 (apurinic/apyrimidinic endodeoxyribonuclease 1): enables, ISS; ISO
- Hmces (5-hydroxymethylcytosine binding, ES cell specific): enables, IBA; IEA; ISO

GO term: DNA-(abasic site) binding
Binding to a DNA site that has neither a purine nor a pyrimidine base. Apurinic sites can form spontaneously or when DNA glycosylase removes a damaged base.
Identifier: GO:0140431
Synonyms: DNA AP site binding; DNA-(apurinic site/apyrimidinic site) binding
Parent terms: is a damaged DNA binding
